# Orc5

Organism: Drosophila melanogaster
Source: FlyEnrichr library WikiPathways 2018
Set type: genes taking part in a curated pathway

Genes (9):
Orc3, Orc4, PolE2, Orc2, PolD1, Orc1, dpa, Cdc45, RpL40
